GO term: gonadotrophin-releasing hormone neuronal migration to the hypothalamus
Species: Xenopus tropicalis
Database: Gene Ontology annotations
Description: The directional movement of a gonadotrophin-releasing hormone producing neuron from the nasal placode to the hypothalamus.
Identifier: GO:0021828
Synonyms: gonadotropin-releasing hormone neuronal migration to the hypothalamus
Parent terms: is a neuron migration; is a hypothalamic tangential migration using cell-axon interactions; part of hypothalamus gonadotrophin-releasing hormone neuron development
Aspect: biological process
Evidence codes: ISS sequence or structural similarity

Genes annotated directly (1):
- ndnf (neuron-derived neurotrophic factor): acts upstream of or within, ISS
